Organism: Homo sapiens
Source: miEAA, GO Annotations indirect mature

microRNAs (97):
- hsa-miR-106b-3p
- hsa-miR-1202
- hsa-miR-1227-3p
- hsa-miR-1271-3p
- hsa-miR-129-5p
- hsa-miR-133a-3p
- hsa-miR-133b
- hsa-miR-1343-3p
- hsa-miR-1343-5p
- hsa-miR-149-3p
- hsa-miR-149-5p
- hsa-miR-16-2-3p
- hsa-miR-193b-3p
- hsa-miR-195-3p
- hsa-miR-214-5p
- hsa-miR-26b-5p
- hsa-miR-3127-3p
- hsa-miR-3145-5p
- hsa-miR-3150a-3p
- hsa-miR-3175
- hsa-miR-3187-3p
- hsa-miR-3190-5p
- hsa-miR-323b-3p
- hsa-miR-324-5p
- hsa-miR-3672
- hsa-miR-3689d
- hsa-miR-377-5p
- hsa-miR-3926
- hsa-miR-3972
- hsa-miR-4267
- hsa-miR-4421
- hsa-miR-4453
- hsa-miR-4537
- hsa-miR-4538
- hsa-miR-455-3p
- hsa-miR-4667-5p
- hsa-miR-4700-5p
- hsa-miR-4713-5p
- hsa-miR-4722-5p
- hsa-miR-4728-5p
- hsa-miR-4755-3p
- hsa-miR-4768-3p
- hsa-miR-483-5p
- hsa-miR-5006-5p
- hsa-miR-508-5p
- hsa-miR-5093
- hsa-miR-513a-3p
- hsa-miR-5186
- hsa-miR-548s
- hsa-miR-550a-3-5p
- hsa-miR-550a-5p
- hsa-miR-550b-2-5p
- hsa-miR-5699-3p
- hsa-miR-580-5p
- hsa-miR-6086
- hsa-miR-6134
- hsa-miR-615-3p
- hsa-miR-629-3p
- hsa-miR-6499-3p
- hsa-miR-6512-3p
- hsa-miR-6514-3p
- hsa-miR-6516-5p
- hsa-miR-652-3p
- hsa-miR-665
- hsa-miR-6720-5p
- hsa-miR-6732-3p
- hsa-miR-6736-3p
- hsa-miR-6742-3p
- hsa-miR-6756-3p
- hsa-miR-6763-5p
- hsa-miR-6783-3p
- hsa-miR-6783-5p
- hsa-miR-6785-5p
- hsa-miR-6811-3p
- hsa-miR-6825-5p
- hsa-miR-6832-3p
- hsa-miR-6840-3p
- hsa-miR-6849-3p
- hsa-miR-6851-5p
- hsa-miR-6852-5p
- hsa-miR-6864-3p
- hsa-miR-6867-3p
- hsa-miR-6880-5p
- hsa-miR-6883-5p
- hsa-miR-7-5p
- hsa-miR-7106-5p
- hsa-miR-765
- hsa-miR-766-3p
- hsa-miR-766-5p
- hsa-miR-7847-3p
- hsa-miR-7854-3p
- hsa-miR-7977
- hsa-miR-8055
- hsa-miR-8089
- hsa-miR-92a-3p
- hsa-miR-939-3p
- hsa-miR-939-5p

microRNA set: nitric oxide binding (GO:0070026)
